PMC9538974-JCB 202111137 TableS3.xlsx-AD16 EX527 Down Genes GO BP-Unnamed 54
Homo sapiens, Enrichr library Rummagene signatures

Study: PMC9538974
Set type: gene sets mined from supplementary tables of open-access papers
Resource: https://rummagene.com/

Labelled down (19):
ACADS ALPL AREG CASP8 CLEC11A COL16A1 CST3 CXCL12 DHRS3 GUCY1B1 ID1 IGFBP2 JAG1 OXCT1 PSME1 SERPINF1 SOCS3 SRSF6 TIMP4
